Organism: Rattus norvegicus
Source: Rat Genome Database disease ontology annotations
Evidence codes: ISO sequence orthology

Genes annotated directly (1):
- Slc5a6 (solute carrier family 5 member 6): ISO from OMIM; ISO from ClinVar PMID:25741868

Disease: NEURODEGENERATION, INFANTILE-ONSET, BIOTIN-RESPONSIVE
An autosomal recessive disorder characterized by onset of developmental regression with loss of early motor and cognitive milestones in the first year of life. Affected individuals show growth retardation with decreasing head circumference and poor feeding. Brain imaging shows cerebral, cerebellar, and brainstem atrophy and thin corpus callosum.
Identifier: DOID:9001105
Synonyms: infantile-onset biotin-responsive neurodegeneration; NERIB; SODIUM-DEPENDENT MULTIVITAMIN TRANSPORTER DEFICIENCY SMVT DEFICIENCY
Parent terms: is a neurodegenerative disease
